Relations of Homo sapiens WDR83OS in curated interaction databases, through Pathway Commons

WDR83OS interacts with ATP13A2 (IntAct/BioGRID) [PMID 22645275]; CCDC47 (IntAct/BioGRID) [PMID 32814900, 35271311]; MOV10 (BioGRID) [PMID 22658674]; TMEM208 (BioGRID) [PMID 31266804]; TRPC6 (BioGRID) [PMID 31266804]; ZNF534 (IntAct/BioGRID) [PMID 32296183].
WDR83OS is in a complex with CCDC47 (IntAct) [PMID 14681455, 32814900, 36261522].